Decreased Blood Urea Nitrogen Level (MP:0005566)
Mus musculus, Enrichr library KOMP2 Mouse Phenotypes 2022

Set type: genes associated with a phenotype
Resource: https://www.mousephenotype.org/

Genes (58):
Man2a1 Rcn1 Atg4b Mtor Cyp7a1 Mib2 Stxbp4 Usp21 Bag3 Rab36 Ubap2 Ehmt1 Hsf2bp Tatdn3 Fbxo10 Fam110b Maneal Sirpa Gnb2 Grhl3 Tmem72 Phex Fam117b Gstcd Sik3
Kcnd3 Dyrk1b Snx5 Ppp6c Abcg2 Cenpo Mettl5 Il2ra Apbb1ip Camsap3 Kif1b Aif1 Rsad1 Cyp4b1 C1qa Bhmt Neil2 Enc1 Scaper Dgkh Rev3l Vsig8 Ywhab Il10ra Tnxb
Arhgef4 Slc25a1 Tardbp Cyba Casc3 Pbx3 Col1a2 Pde1a
